Set: HP_RETROCOLLIS
Species: Homo sapiens
Database: MSigDB 2026.2.Hs, Human Phenotype Ontology
Description: Retrocollis. A form of torticollis in which the head is drawn back, either due to a permanent contractures of neck extensor muscles, or to a spasmodic contracture. [https://orcid.org/0000-0002-0736-9199, PMID:17917462]
Exact source: HP:0002544

Members (18):
ALS2, ATP13A2, ERLIN1, FUS, GNE, KMT2B, MAPT, PRKRA, SIGMAR1, SORD, SPG11, SPTLC1, SPTLC2, SYNE1, TARDBP, TRMT2B, TSPOAP1, UBQLN2
